Organism: Rattus norvegicus
Source: Gene Ontology annotations
Aspect: molecular function
Evidence codes: IEA electronic annotation; IMP mutant phenotype; ISO sequence orthology; ISS sequence or structural similarity

Genes annotated directly (8):
- Slc14a1 (solute carrier family 14 member 1 (Kidd blood group)): enables, ISO
- Aqp6 (aquaporin 6): enables, IEA
- Aqp2 (aquaporin 2): enables, IMP PMID:9321919; IEA; ISO
- Aqp1 (aquaporin 1): enables, IEA; ISO
- Slc5a1 (solute carrier family 5 member 1): enables, ISS; ISO
- Mip (major intrinsic protein of lens fiber): enables, IEA
- Aqp5 (aquaporin 5): enables, IEA
- Slc4a11 (solute carrier family 4 member 11): enables, IEA; ISO

Shown not to apply (1):
- Pdpn (podoplanin): enables, ISO

Further genes annotated to more specific terms (8):
Aqp4, Aqp9, Aqp7, Aqp12a, Aqp8, Aqp11, Aqp3, Aqp10

GO term: water transmembrane transporter activity
Enables the transfer of water (H2O) from one side of a membrane to the other.
Identifier: GO:0005372
Parent terms: is a transmembrane transporter activity
Child terms with annotated genes: water channel activity (13)
